Gene list: hsa-miR-3117-3p
Species: Homo sapiens
Database: Enrichr library TargetScan microRNA 2017
Set type: predicted targets of a microRNA
Resource: http://www.targetscan.org/

Genes (1565):
A1CF AADACL3 AAK1 AARS1 ABCC1 ABCE1 ABHD2 ABITRAM ABL2 ABLIM3 ACAD11 ACADL ACBD5 ACER3 ACTR6 ACVR1C ADAM22 ADAMTS6 ADAT2 ADD3 ADIRF ADPRH ADRB2 AEN AFTPH
AGBL2 AGFG1 AGO2 AGO3 AGO4 AGPS AGTR2 AHR AHRR AK2 AK4 AK9 AKAP1 AKAP12 AKAP5 AKAP7 AKT3 ALDH1A1 ALDH1A3 ALDH1L2 ALG10B ALKBH3 AMACR AMER1 ANAPC2
ANK3 ANKRD12 ANKRD2 ANKRD22 ANKRD30A ANKRD49 ANKRD50 ANKRD54 ANKS4B ANO4 ANO6 AOPEP AP1G1 AP1S3 AP2A2 APBB2 APLF APLN APOA2 APOBEC2 APOL3 APOL4 APOL6 APOLD1 APOOL
APP APPBP2 ARF3 ARGFX ARHGAP1 ARHGAP11A ARHGAP20 ARHGAP31 ARHGAP32 ARHGAP42 ARHGAP5 ARHGEF12 ARHGEF39 ARHGEF9 ARID1B ARID4A ARL13B ARMC8 ARMCX3 ARMH4 ARNT ARNT2 ARPC4-TTLL3 ARPP21 ARRDC4
ARSB ARSD ARSF ARSJ ART4 ARTN ASB13 ASB17 ASB8 ASH1L ASNS ASXL2 ATF7 ATG12 ATG14 ATMIN ATOSA ATOSB ATP10D ATP11A ATP13A3 ATP2A2 ATP2B1 ATP2B2 ATP6V0A2
ATP6V0E2 ATP6V1A ATP8B1 ATP9A ATRN ATXN1L AZI2 B3GAT1 BACE1 BACH2 BAHCC1 BBS1 BCDIN3D BCL11B BCL2L13 BCLAF1 BDP1 BEND4 BEND6 BGN BICRAL BIVM BLCAP BMP10 BMP8A
BMPR2 BNC2 BNIPL BOC BRD8 BRWD1 BTBD7 BTBD9 BTG1 BTG2 C10orf55 C11orf58 C11orf87 C12orf56 C16orf46 C17orf75 C18orf32 C1orf21 C1QL3 C1QTNF7 C21orf91 C22orf46P C2orf69 C3orf38 C3orf70
C4orf46 C5orf63 C8orf44 CA11 CABLES1 CABP5 CACNA1C CACNA1D CACNA1G CACNB1 CACNG1 CACNG3 CACNG8 CACUL1 CADPS CALCOCO2 CALM2 CALML4 CAPN6 CAPRIN1 CARS1 CASKIN2 CASP14 CATSPERZ CAV2
CBL CBR4 CBX6 CC2D1B CCDC121 CCDC14 CCDC144NL CCDC170 CCDC33 CCDC50 CCNA2 CCNT2 CCPG1 CCSAP CCSER1 CCSER2 CD1D CD24 CD274 CD300LF CD33 CD3E CD40LG CD59 CD84
CDC20B CDC42BPA CDC42SE1 CDC50A CDCP1 CDH26 CDHR1 CDK6 CDKN2AIP CDON CDS2 CECR2 CELSR1 CEP126 CEP170 CEP68 CFAP97 CGGBP1 CHD7 CHIC1 CHID1 CHM CHRNA1 CHRNG CHST6
CHSY1 CIAO1 CILK1 CIP2A CISD2 CKAP5 CLCN4 CLCN5 CLDN18 CLDN23 CLIP3 CLMN CLSPN CMSS1 CMTM7 CNBP CNKSR2 CNOT6 CNP CNR1 CNTN2 CNTNAP2 COBL COG4 COG6
COL14A1 COL9A1 COL9A2 COLGALT2 COMMD8 COMT COPG1 COPS5 COX15 CPA4 CPXM2 CR1 CRABP2 CRB2 CRCP CREB1 CREB5 CREBBP CREM CRIPTO CRK CRTC3 CRX CSF2RB CSH1
CSH2 CSMD3 CSRNP1 CSRNP3 CSTF2T CTC1 CTDSPL2 CTSS CUL4B CUL5 CXCL13 CXCL9 CXorf38 CYB5D1 CYB5R3 CYBRD1 CYCS CYLD CYP1B1 CYP27C1 CYP2U1 DAAM2 DAG1 DAPK1 DCAF10
DCAF11 DCAF4L1 DCAF4L2 DCAF7 DCBLD2 DCLK1 DCLRE1B DCP2 DCTN4 DCUN1D5 DDHD2 DDX18 DEFB132 DENND11 DENND1A DENND1B DENND4B DENND5B DEPP1 DERA DESI2 DGKQ DHX33 DICER1 DIDO1
DIO3 DIP2B DISC1 DKC1 DLD DLGAP2 DLK1 DMP1 DNAAF10 DNAAF9 DNAJC18 DNAJC21 DNAJC27 DNMBP DNMT3A DOCK10 DOK6 DPH6 DPYSL3 DRAM1 DRG2 DSTYK DTD2 DTHD1 DTWD1
DTWD2 DTX4 DUSP9 DYNAP DYNC1I1 DZIP1 E2F1 EARS2 EBF1 ECHDC3 EDARADD EDDM3A EDDM3B EDN1 EFEMP2 EHF EHMT1 EID1 EIF2AK1 EIF2AK3 EIF2B1 EIF2B2 EIF3C EIF3CL EIF4B
EIF5 EIF5A ELAVL3 ELF3 ELF5 ELOVL3 EML1 ENDOV EPHA4 ERBB2 ERCC1 ERCC4 ERCC6L2 ERICH3 ERLIN1 ERO1B ERV3-1 ESPNL ETS1 EXOC2 EXOSC2 EXPH5 EYA4 EZH1 F2RL2
F8 FAABTP FADS1 FAM111A FAM120A FAM120AOS FAM120C FAM131B FAM168B FAM20B FAM219A FAM222B FAM234B FAM43B FAM53B FAM76A FAM76B FAM81A FAR1 FBLIM1 FBXO16 FBXO31 FBXO32 FBXO4 FBXO40
FBXO9 FBXW2 FCER1G FCGR1A FCRLB FEM1C FERMT1 FFAR2 FGD1 FGD6 FGF1 FGF12 FGL2 FGR FIGNL2 FKBP5 FKTN FLNB FLRT3 FLVCR2 FMN1 FMNL3 FMOD FNBP1 FOXK2
FOXN2 FPR3 FRAS1 FRAT1 FREM1 FRS2 FST FTO FUT9 FYB2 FYTTD1 FZD6 GAB1 GABRP GAGE1 GAN GARIN6 GAS7 GATC GATD1 GATM GBP1 GBP2 GCA GCC1
GCSAM GDA GFOD2 GFRA3 GGA1 GGA2 GGA3 GH1 GID4 GIMAP1 GIPC2 GK5 GLIS3 GLRA2 GLRA4 GLTP GMEB1 GNA13 GNAO1 GNG4 GNPNAT1 GNRHR GOLGA5 GOLM2 GOLPH3
GOLPH3L GORAB GOT1 GPAM GPATCH2L GPR107 GPR146 GPR173 GPR26 GPR35 GPRASP1 GPRIN2 GPT2 GPX8 GRB2 GREB1 GREM1 GRIA4 GRID1 GRIK3 GRK3 GRM2 GSE1 GSG1 GSTA4
GTF2H5 GYPA GZF1 H2AZ2 HADHB HAVCR1 HBS1L HCLS1 HDAC9 HDX HEG1 HELZ HEMK1 HEPACAM HIGD1A HIVEP2 HK1 HK2 HLA-DOA HLA-DQB1 HLA-DQB2 HLCS HLTF HNRNPA3 HNRNPU
HOOK3 HOXA1 HOXA10 HOXB9 HPRT1 HRNR HS6ST2 HS6ST3 HSD17B12 HSD3B1 HSD3B2 HSDL2 HSPA9 HTR1F HTR2A HTR3E HTR4 HTR5A HYCC2 ICAM1 ICOSLG IDE IER3IP1 IFFO2 IFNAR1
IFT54 IGFBP3 IGSF9B IKZF1 IKZF2 IKZF4 IL17RA IL1A IL20RB IL2RA IL36B IL36G ILDR2 ILF3 INAVA INKA2 INO80D IP6K3 IPO11 IPO9 IRAK1 IRGQ IRS2 ISLR ISM2
IST1 ISX ITGA10 ITGA3 ITGA6 ITPR1 IVNS1ABP IYD JAG1 JCAD JPH4 JRK KAZN KCNA7 KCNG3 KCNH8 KCNIP4 KCNJ2 KCNK10 KCNK2 KCNK5 KCTD12 KCTD8 KDM4B KDM5B
KHDRBS1 KHNYN KIAA0930 KIAA1143 KIAA1549 KIF1B KIF21A KIF21B KIF3A KIF3B KIR3DL2 KITLG KLF12 KLF8 KLHDC7B KLHL15 KLHL3 KLK2 KLRD1 KLRF1 KLRG1 KPNA4 KRABD5 KRAS KRT6A
KRT77 KRTAP1-1 KRTCAP3 KSR2 L2HGDH L3MBTL4 LAD1 LAMA4 LAMC1 LAMC2 LARP1B LASP1 LCA5 LEPROT LGI2 LGR6 LHFPL2 LHFPL3 LHX2 LIFR LIMD1 LIMS1 LIN28A LIN9 LINC02693
LINC02902 LMLN LMNTD1 LMO4 LMTK2 LONP2 LONRF1 LPGAT1 LPIN2 LRATD2 LRFN3 LRP12 LRP4 LRP6 LRP8 LRPAP1 LRRC1 LRRC17 LRRC25 LRRC58 LRRTM4 LRTOMT LSAMP LSG1 LURAP1L
LUZP2 LYPD6 LYSET LYSMD4 LYVE1 MACO1 MAEL MAFF MAGEB10 MAGEH1 MAGOHB MALL MAML1 MAML3 MAP2K4 MAP3K8 MAP3K9 MAPK1 MAPK8IP3 MAPT MARCHF1 MARCHF3 MARK2 MASP1 MAT1A
MAU2 MBD1 MBD2 MBL2 MBTPS2 MCCC2 MCM10 MCM6 MCM9 MCMDC2 ME1 MED19 MED22 MEGF10 MEN1 METTL15 METTL21A MEX3A MFAP3 MFNG MFSD6 MFSD8 MGAT4A MGST3 MIA3
MID1IP1 MID2 MIER3 MIPOL1 MITF MKI67 MKLN1 MKRN1 MLLT11 MMAA MMP16 MMS22L MOB3B MPP7 MPRIP MRGPRF MRPL22 MRPS25 MS4A13 MS4A2 MSANTD3-TMEFF1 MSR1 MSX2 MTAP MTCH1
MTFR1L MTG1 MTMR4 MTNAP1 MTRNR2L1 MTRNR2L10 MTRNR2L3 MTRNR2L6 MTX3 MUC5B MUCL3 MX2 MXI1 MYH7B MYLK4 MYNN MYO1B MYO5B MYO6 N4BP2 N4BP3 NAA15 NAA38 NAA50 NABP1
NACC1 NACC2 NANOS1 NANP NAP1L3 NAPEPLD NAV1 NAV2 NCALD NCAM1 NCAM2 NCAPG NCK2 NCMAP NCOR1 NDE1 NDFIP1 NDRG2 NDST1 NDUFA10 NEDD9 NEGR1 NEK4 NELL2 NEXMIF
NF1 NFASC NFATC4 NFE2L1 NFYB NHSL1 NIBAN1 NICN1 NID1 NKAIN2 NLGN4Y NOL12 NOL4 NOLC1 NONO NOTCH2 NPAS3 NPR3 NR0B2 NR3C1 NRIP1 NRIP3 NRSN1 NSD1 NSD2
NSFL1C NTRK2 NUDCD1 NUDT16 NUDT21 NUP43 NUP62CL NWD1 NWD2 NXN NXPE3 NXPH2 OAS1 OAS2 OCIAD1 OCLN ODR4 OGDHL OLFM4 ONECUT2 OPA3 OPRK1 OR2C3 OR7A5 ORC4
OSBP2 OSBPL3 OSBPL6 OSGEP OSTM1 OTUD6B OXA1L OXCT1 P2RX5 P2RX6 P2RX7 P2RY6 PABPC1 PABPC3 PAGR1 PAK5 PAK6-AS1 PALM2AKAP2 PALS1 PANX1 PAPOLB PARP1 PARP8 PARP9 PARPBP
PATE4 PBX1 PCDH11X PCDH19 PCDH7 PCGF5 PCLO PCSK9 PCYOX1 PDCD6IP PDE10A PDE5A PDGFD PDGFRA PDK4 PDSS1 PDXK PDXP PEA15 PEG3 PET100 PEX26 PFKFB2 PGAP1 PGLYRP4
PGR PHB1 PHC1 PHF14 PHF24 PHLPP2 PI3 PIGH PIGR PIGX PIK3C2B PIK3CD PIK3IP1 PIK3R1 PIK3R2 PIK3R3 PIP4K2B PIWIL1 PKP1 PKP2 PLA2G12B PLA2G2D PLA2G4C PLAG1 PLAGL2
PLAUR PLCXD1 PLD6 PLEC PLEKHA1 PLEKHG1 PLEKHG4B PLEKHG7 PLEKHM1 PLXNA4 PLXNB2 PLXNC1 PNMA8B PNPLA7 PNPO POLR3K POTEM PPAT PPBP PPIA PPM1H PPP1R15B PPP1R3F PPP2R3A PPP3R2
PRELP PREPL PRICKLE1 PRIM2 PRIMA1 PRKAB2 PRKACB PRKAR1A PRKAR2B PRLR PRMT2IP PROS1 PRPF40A PRPH2 PRTFDC1 PRTG PRUNE2 PSAT1 PSMA4 PTAR1 PTCD2 PTCD3 PTEN PTPDC1 PTPN3
PTPRB PTPRH PTTG1IP PURG PXDN QDPR QKI QPCT R3HDM4 RAB11A RAB11FIP4 RAB12 RAB26 RAB35 RAB38 RAB3B RAB4B RAB5B RAB6A RAB6B RAB6C RAD18 RAD50 RAD52 RALA
RANBP10 RAP1B RAP1GDS1 RAPGEF2 RAPGEF5 RASGRF1 RASL12 RASSF2 RBBP4 RBBP9 RBFOX2 RBL2 RBM3 RBM33 RBM8A RBMS2 RC3H1 RCCD1 RCVRN RDH16 REDIC1 REEP2 REXO1L1P RFPL1 RFPL2
RFTN1 RGS17 RGS9BP RHOV RIBC1 RIC8B RIN3 RIOK2 RIT1 RLIM RNF121 RNF133 RNF14 RNF169 RNF187 RNF217 RNF32 RNF38 RNF4 RNF41 RNF8 RNLS RPAP1 RPGRIP1L RPL22
RPL27A RPRD2 RPS23 RPS6KA3 RPS6KA6 RPTN RRAGD RRM2B RRP15 RSAD1 RSBN1 RTL10 RTL6 RTL9 RUMY1 RUMY2 RUMY4 S100A7A SACK1A SAMD12 SASS6 SAXO6 SBK1 SC5D SCAI
SCARA5 SCARB2 SCD5 SCFD1 SCN3B SCN4B SCN5A SCN7A SCN9A SCRN1 SCUBE2 SEC14L2 SEC22C SELENOI SELL SEMA3A SEMA4D SENP5 SENP7 SEPTIN11 SEPTIN6 SERINC3 SERPINA5 SERPIND1 SESTD1
SETD7 SFTPB SGIP1 SGMS2 SGPL1 SGTB SH3GL3 SH3KBP1 SH3PXD2A SH3RF2 SH3TC2 SHC3 SHC4 SHE SHISA7 SHISAL1 SHOX2 SHROOM4 SIDT2 SIGLEC6 SIKE1 SKAP2 SLA SLAMF8 SLC12A2
SLC16A10 SLC17A1 SLC17A6 SLC22A1 SLC22A5 SLC22A8 SLC24A2 SLC24A4 SLC25A18 SLC25A21 SLC25A25 SLC25A38 SLC26A2 SLC2A1 SLC2A12 SLC2A13 SLC30A6 SLC30A9 SLC34A2 SLC35E2A SLC37A4 SLC39A14 SLC44A1 SLC44A2 SLC45A2
SLC46A1 SLC4A4 SLC5A1 SLC5A12 SLC5A3 SLC5A7 SLC5A9 SLC6A15 SLC6A6 SLC71A1 SLC7A11 SLC7A2 SLC9A2 SLCO1A2 SLFN13 SLFN5 SMAD1 SMAD2 SMAD5 SMARCA5 SMC4 SMC5 SMCR8 SMG1 SMIM14
SMOC1 SNAPC1 SNCA SNRNP25 SNX30 SOCS4 SOD2 SORBS1 SORCS1 SORL1 SORT1 SOS1 SOX9 SP1 SP7 SPAG6 SPAG9 SPATA13 SPATA31H1 SPATA46 SPATA6 SPATS2L SPINT2 SPOCK1 SPOP
SPRTN SPRY3 SPTLC2 SPTY2D1 SQLE SRF SRL SRP19 SSH1 SSR3 ST6GAL2 ST8SIA1 ST8SIA3 STAG2 STAG3 STK4 STK40 STMP1 STPG4 STS STX11 STX17 STX3 STX6 STYK1
SUCLA2 SUMF2 SUPT4H1 SURF4 SUSD4 SYAP1 SYCP2 SYNCRIP SYNDIG1L SYNGR1 SYNJ2 SYNJ2BP SYNPO2 SYNPR SYT13 SYT6 TACR1 TAF9B TASOR TBC1D23 TBC1D24 TBCE TBXT TCEAL6 TCF4
TDRD10 TEAD1 TECPR2 TEF TENT4B TEP1 TERF2IP TET3 TEX12 TEX9 TFCP2L1 TFDP2 TFPI TGFBR1 TGFBR3 TGIF2 TGM2 THAP3 THEM4 THEMIS THRB THUMPD1 TIAM1 TIPE1 TIPRL
TKFC TLK1 TLL1 TLR8 TMBIM1 TMBIM6 TMC1 TMC5 TMCC1 TMCC3 TMED2 TMEFF1 TMEM120B TMEM123 TMEM132E-DT TMEM135 TMEM14A TMEM154 TMEM170B TMEM214 TMEM236 TMEM237 TMEM242 TMEM268 TMEM39A
TMEM39B TMEM80 TMEM86A TMEM88 TMPO TMPPE TMPRSS11D TMPRSS13 TMPRSS4 TMTC1 TMTC2 TMX1 TMX2 TMX4 TNFRSF1A TNFSF15 TNRC6A TNRC6B TOLLIP TOR1AIP2 TOR2A TP53INP2 TP73 TPD52L2 TPD52L3
TPM1 TPM3 TPP1 TPSAB1 TPSB2 TPTE2 TRAF1 TRAM2 TRANK1 TRAPPC10 TRDMT1 TREML4 TRERF1 TRHDE TRIB2 TRIM14 TRIM2 TRIM25 TRIM33 TRIM36 TRIM38 TRIM58 TRIM64 TRIM64B TRIM71
TRIP10 TRNAU1AP TRNT1 TRPC1 TRPC4AP TRPC5 TSC22D3 TSHR TSHZ2 TSPAN3 TSPAN7 TTC19 TTF2 TTLL10 TTLL2 TTLL3 TULP3 TUSC1 TYSND1 U2SURP UBA6 UBE2H UBE2J1 UBE2R2 UBE2V2
UBE2W UBFD1 UBL3 UBTF UBXN10 UBXN7 UGT2A1 UGT2A2 UGT8 UNC5D UNKL UPF3B UPP2 UQCRB USH2A USP15 USP31 USP33 USP37 USP48 USP6NL USP9Y UST VAMP2 VAMP4
VAPA VCAN VCL VGLL3 VGLL4 VIL1 VNN2 VPS37B VPS37C VPS41 VPS45 VSTM4 VTI1A VWA5A WARS2 WDCP WDR27 WDR48 WDR64 WIPF2 WNK1 WNT7B WSB1 WWC3 WWTR1
XAF1 XBP1 XPO4 XPR1 XYLT1 YIF1B YLPM1 YTHDF2 ZBTB10 ZBTB24 ZBTB39 ZBTB41 ZBTB43 ZBTB46 ZBTB47 ZBTB5 ZBTB8A ZBTB9 ZC3H6 ZCCHC10 ZCCHC2 ZDHHC15 ZDHHC3 ZFAND1 ZFAND5
ZFP2 ZFP3 ZFP91 ZFTA ZFX ZHX2 ZIC4 ZKSCAN1 ZMAT4 ZMPSTE24 ZMYM2 ZMYND11 ZNF148 ZNF154 ZNF189 ZNF2 ZNF208 ZNF236 ZNF25 ZNF264 ZNF266 ZNF317 ZNF324 ZNF365 ZNF44
ZNF441 ZNF460 ZNF470 ZNF480 ZNF483 ZNF488 ZNF490 ZNF501 ZNF502 ZNF514 ZNF518A ZNF526 ZNF544 ZNF549 ZNF555 ZNF557 ZNF561 ZNF562 ZNF570 ZNF621 ZNF649 ZNF654 ZNF664 ZNF670 ZNF680
ZNF687 ZNF695 ZNF70 ZNF701 ZNF709 ZNF737 ZNF74 ZNF740 ZNF770 ZNF776 ZNRF1 ZSCAN12 ZSCAN29 ZSCAN32 ZXDC
